GO term: cyanate catabolic process
Species: Macaca mulatta
Database: Gene Ontology annotations
Description: The chemical reactions and pathways resulting in the breakdown of cyanate, NCO-, the anion of cyanic acid.
Identifier: GO:0009440
Synonyms: cyanate breakdown; cyanate catabolism; cyanate degradation
Parent terms: is a catabolic process
Aspect: biological process
Evidence codes: IEA electronic annotation

Genes annotated directly (2):
- MPST (mercaptopyruvate sulfurtransferase): involved in, IEA
- TST (thiosulfate sulfurtransferase): involved in, IEA
